GO term: inositol phosphate phosphatase activity
Species: Candida albicans SC5314
Database: Gene Ontology annotations
Description: Catalysis of the reaction: inositol phosphate(n) + H2O = inositol phosphate(n-1) + phosphate. This reaction is the removal of a phosphate group from an inositol phosphate.
Identifier: GO:0052745
Parent terms: is a phosphatase activity
Child terms with annotated genes: inositol hexakisphosphate phosphatase activity (1); inositol bisphosphate phosphatase activity (2); inositol trisphosphate phosphatase activity (3); inositol tetrakisphosphate phosphatase activity (1); inositol pentakisphosphate phosphatase activity (1)
Aspect: molecular function
Evidence codes: IEA electronic annotation

Genes annotated directly (1):
- CAALFM_C502220CA (polyphosphatase): enables, IEA

Further genes annotated to more specific terms (4):
HAL22, INP51, INP52, PHO112
